# Mandibular Hypoplasia, Deafness, Progeroid Features, and Lipodystrophy Syndrome

Organism: Rattus norvegicus
Source: Rat Genome Database disease ontology annotations
Evidence codes: ISO sequence orthology

Genes annotated directly (1):
- Pold1 (DNA polymerase delta 1, catalytic subunit): ISO from OMIM; ISO from ClinVar PMID:17576681

Identifier: DOID:9003949
Synonyms: MANDIBULAR HYPOPLASIA-DEAFNESS-PROGEROID SYNDROME; MDPL
Parent terms: is a syndrome; is a progeria; is a lipodystrophy; is a Jaw Abnormalities; is a Deafness
